Abnormal anterior chamber morphology
Homo sapiens, Human Phenotype Ontology gene annotations

Abnormality of the anterior chamber, which is the space in the eye that is behind the cornea and in front of the iris.

Identifier: HP:0000593
Synonyms: Abnormality of the anterior chamber; Anterior chamber anomalies; Ocular anterior chamber abnormality
Parent terms: is a Abnormal anterior eye segment morphology
Child terms with annotated genes: Shallow anterior chamber (18); Deep anterior chamber (5); Anterior chamber synechiae (39); Absent anterior chamber of the eye (1); Abnormal trabecular meshwork morphology (1)

Genes with this phenotype in their diseases (15):
- CHST14 (carbohydrate sulfotransferase 14): Ehlers-Danlos syndrome, musculocontractural type 1 (OMIM:601776)
- COLEC10 (collectin subfamily member 10): 3MC syndrome (ORPHA:293843, frequent)
- COLEC11 (collectin subfamily member 11): 3MC syndrome (ORPHA:293843, frequent)
- CYP1B1 (cytochrome P450 family 1 subfamily B member 1): Juvenile glaucoma (ORPHA:98977, frequent)
- EFEMP1 (EGF-like fibulin extracellular matrix protein 1): Juvenile glaucoma (ORPHA:98977, frequent)
- ELMO2 (engulfment and cell motility 2): Ramon syndrome (ORPHA:3019, occasional)
- FOXC1 (forkhead box C1): Axenfeld-Rieger syndrome (ORPHA:782, very frequent)
- JAG1 (jagged canonical Notch ligand 1): Alagille syndrome due to a JAG1 point mutation (OMIM:118450)
- MASP1 (MBL associated serine protease 1): 3MC syndrome 1 (OMIM:257920); 3MC syndrome (ORPHA:293843, frequent)
- MITF (melanocyte inducing transcription factor): Tietz syndrome (ORPHA:42665, very frequent)
- MYOC (myocilin): Juvenile glaucoma (ORPHA:98977, frequent)
- NDP (norrin cystine knot growth factor NDP): Coats disease (ORPHA:190, occasional)
- PIK3R1 (phosphoinositide-3-kinase regulatory subunit 1): SHORT syndrome (ORPHA:3163, occasional)
- PITX2 (paired like homeodomain 2): Axenfeld-Rieger syndrome (ORPHA:782, very frequent)
- SRCAP (Snf2 related CREBBP activator protein): Floating-Harbor syndrome (ORPHA:2044, very rare)

Further genes annotated to more specific terms (53):
ADAMTS10 ADAMTS17 ALMS1 ANKRD55 ANTXR1 ASPH ATOH7 B3GLCT CABP4 CD247 CHRDL1 COL18A1 COL8A2 FAS FBN1 FOXE3 FZD4 GRHL2 HLA-DRB1 HMX1 IL2RA IL2RB KCNJ13 LARGE1 LCA5
LOXL1 LRAT LRP5 LTBP2 MIR204 NOTCH3 OTX2 OVOL2 PAX6 PGAP2 PGAP3 PIGL PIGO PIGV PIGW PIGY PRPH2 PTPN2 PTPN22 PXDN RAB18 RPE65 SPATA7 STAT4 TEK
TSPAN12 VSX1 ZEB1
